GO term: NMDA selective glutamate receptor signaling pathway
Species: Sus scrofa
Database: Gene Ontology annotations
Description: The series of molecular signals initiated by glutamate binding to an NMDA-selective glutamate receptor on the surface of the target cell, followed by the movement of ions through a channel in the receptor complex, and ending with the regulation of a downstream cellular process, e.g. transcription.
Identifier: GO:0098989
Parent terms: is a ionotropic glutamate receptor signaling pathway
Aspect: biological process
Evidence codes: IEA electronic annotation

Genes annotated directly (1):
- NLGN1 (neuroligin 1): involved in, IEA
